Gene set: calvarial osteosclerosis
Species: Homo sapiens
Database: Harmonizome dataset GWASdb SNP-Phenotype Associations
Description: An increase in bone density affecting the calvaria (roof of the skull). (Human Phenotype Ontology, HP_0005450)
Link: http://jjwanglab.org/gwasdb/gwasdb2/gwasdb2/go_trait/HP:0005450
Set type: phenotype
Association: gene-phenotype associations by manual GWAS curation
Measurement: genetic association by data aggregation from genome-wide association and other genetic association studies

Genes (365):
HLA-DRA, IL23R, STAT4, TSBP1, LPP, ATG16L1, NOTCH4, TNXB, BLTP1, OTUD3, ATXN2, ITGAM, HLA-DPA1, ERBB3, BAG6, TAP2, MCCD1, CARINH, HLA-F-AS1, EHMT2, CLEC16A, HLA-DMB, C2, NAA25, CD58,
NKX2-3, ETS1, CTSH, HLA-DQA2, HLA-DQB2, HLA-DRB4, IL13, EVI5, TAGAP, ZGPAT, CFB, TRAF1, TNFRSF1A, TNFSF14, AHI1, TNPO3, LACC1, BTNL2, PUS10, TNIP1, HLA-DQA1, TNFAIP3, GSDMB, CEP43, MST1,
MMEL1, BACH2, GLIS3, ANKRD55, CD86, SIRPG, IL2RA, HLA-DMA, CCR6, CD69, IFIH1, PRKD2, CYP24A1, METTL1, CDSN, PSORS1C1, POU5F1, CTLA4, CBLB, STAT3, SP140, PTPN2, TNFSF15, TCF19, SLC30A7,
KIF1B, BANK1, RNF5, BRD2, NCOA5, SPRED2, PPT2, CDKAL1, ZMIZ1, STAT2, LOC100506459, ITLN1, JAZF1, INAVA, ATXN2L, AGAP2, HORMAD2, SBNO2, DHX16, ICOSLG, AGER, TIMMDC1, MALT1, CD247, CD6,
IGF2, PHRF1, DKKL1, MAPK1, ZNF767P, SKAP2, ICOS, RNASEL, HLA-DPB1, PXK, PLEK, PVT1, ARHGAP31, CD40, CLECL1, CD226, SPATA2, MPV17L2, MERTK, C6orf15, ADAD1, SLC15A2, UBASH3A, BATF, CIMAP1B,
IL7R, CTNNA3, MLANA, ZFP90, LOC100506047, SLC44A4, IL17REL, MACIR, FAM107A, HLA-F, RPS6KB1, KCNMA1, ZBTB46, MANBA, SOX5, PRRC2A, HSPA1L, WHR1, MGAT5, EPS15L1, SKIC2, HCG22, HACE1, PRKRA, SPEF2,
LOC100294145, NELFE, SAE1, AK5, SUMF1, MSH5, MPHOSPH9, MYNN, SNHG28, TMEM39A, CLSTN2, SYK, GRB10, ARHGEF10, GPC5, PVR, ZNF433, KIF21B, VAV2, TRIM31, KANK1, MUCL3, LINC01551, ASAP1, PDZRN4,
CSMD1, LEKR1, NDFIP1, DNAJB11, RAPGEF5, RPL5, RREB1, RELN, FCRL3, NRXN1, MOG, C1GALT1, ALPK2, TRIM2, EGFL6, CHST12, PLCL2, NLRP11, CARMIL1, SLC24A3, TIAM1, TOGARAM2, TLL1, PCSK5, YWHAG,
MET, AXDND1, OPCML, TG, KPNB1, IL12A, LOC100506023, NCKAP5, GPR75-ASB3, SAMD12, VTI1A, POPDC3, POU2F3, FHIT, DDX39B, IMMP2L, HSDL1, ETV6, CDH18, PCDH7, DYSF, DIPK1A, ELMO1, ERBB4, PHACTR2,
HS6ST3, TRIM10, HDAC9, SDCBP2, NXN, TBC1D4, CLDN14, RNF213, PARD3B, TNKS, SMAD3, EFNA5, APBB1IP, MCTP2, CNDP2, GRM7, DGKQ, DPPA2, PKIA, HEMK1, RBMS3, CCHCR1, MAML3, GATC, CYFIP1,
NKAIN2, ALDH1A2, EVA1A, HSD17B2, CD300A, ZNF423, NSD1, CASK, COL27A1, SLIT3, NPHS2, DENND1A, ERG, TGFBR3, LRRC4C, PSORS1C2, ANKRD26P3, GRIK1, NRG1, GALNT17, CTNND2, STX8, E2F5, MAGEB10, TNP2,
RBFOX1, TRAPPC9, ST6GALNAC3, LOC388210, CACNA2D1, CPVL, MUC22, PTCHD1-AS, CPE, KSR2, ARHGEF12, CADM2, MUC21, SYN3, ZBTB20, CRACD, CPNE4, AACS, RIN2, BABAM2, ARHGEF3, TRIM26, ASB3, APOM, DNAAF4,
A2ML1, PLXNA2, CNTN6, ROBO2, OSBP2, NCF4, IL6, EPHA6, SFSWAP, LOC158435, RPS6KA1, ARHGAP17, PPP3CA, ZFP69, IL7, RAB3B, HNRNPLL, RRP1B, ALK, ARMC9, GFI1, AGBL1, KDM4C, TSPAN16, IRAK2,
GRIK4, GIMAP1-GIMAP5, DSCAML1, NOL10, TENM4, CENPM, AGPAT1, CHODL, RSPO2, NPAS3, C1QB, SUSD3, DOCK2, SORBS2, CADPS2, FBXO32, USP8, HPGDS, DNM3, LRRK1, UNC5B, PTGER3, CTNNA2, ICAM3, PDZD2,
CDH11, TTYH2, IL12RB2, HAPLN1, COL25A1, PAK5, TAFA1, MXD1, HDGFL3, DIAPH1, CYB5B, LOC440600, KLRB1, DSCAM, STK39
